Organism: Homo sapiens
Source: Gene Ontology annotations
Aspect: biological process
Evidence codes: IC inferred by curator; IDA direct assay; IEA electronic annotation; ISS sequence or structural similarity; NAS non-traceable author statement; TAS traceable author statement

Genes annotated directly (12):
- GJA1 (gap junction protein alpha 1): involved in, NAS PMID:1696265
- ATP1B1 (ATPase Na+/K+ transporting subunit beta 1): involved in, TAS PMID:19683723
- PRKACA (protein kinase cAMP-activated catalytic subunit alpha): involved in, TAS PMID:23507255
- SLC8A1 (solute carrier family 8 member A1): involved in, ISS (occurs in regular ventricular cardiac myocyte)
- PKP2 (plakophilin 2): involved in, ISS
- ATP1A1 (ATPase Na+/K+ transporting subunit alpha 1): involved in, TAS PMID:19683723; IEA
- GJA5 (gap junction protein alpha 5): involved in, IDA PMID:16790700; IDA PMID:23348765
- CACNA1C (calcium voltage-gated channel subunit alpha1 C): involved in, TAS PMID:11576544
- ATP1A2 (ATPase Na+/K+ transporting subunit alpha 2): involved in, TAS PMID:19683723
- ATP1B2 (ATPase Na+/K+ transporting subunit beta 2): involved in, TAS PMID:19683723
- ATP1A3 (ATPase Na+/K+ transporting subunit alpha 3): involved in, TAS PMID:19683723; IEA
- RYR2 (ryanodine receptor 2): involved in, IC

Further genes annotated to more specific terms (3):
TBX5, GJC1, GJD3

GO term: cell communication by electrical coupling involved in cardiac conduction
The process that mediates signaling interactions between one cell and another cell by transfer of current between their adjacent cytoplasms via intercellular protein channels and contributes to the process of cardiac conduction.
Identifier: GO:0086064
Parent terms: is a cell communication by electrical coupling; is a cell communication involved in cardiac conduction
Child terms with annotated genes: SA node cell to atrial cardiac muscle cell communication by electrical coupling (2); atrial cardiac muscle cell to AV node cell communication by electrical coupling (1); AV node cell to bundle of His cell communication by electrical coupling (3); bundle of His cell to Purkinje myocyte communication by electrical coupling (2); Purkinje myocyte to ventricular cardiac muscle cell communication by electrical coupling (1)
